# positive regulation of insulin receptor signaling pathway

Organism: Canis lupus familiaris
Source: Gene Ontology annotations
Aspect: biological process
Evidence codes: IBA biological aspect of ancestor; IEA electronic annotation

Any process that increases the frequency, rate or extent of insulin receptor signaling.

Genes annotated directly (2):
- IGF2 (insulin like growth factor 2): involved in, IBA; IEA
- ERFE (erythroferrone): involved in, IBA; IEA

Genes annotated directly: involved in, IEA (6):
- C1QTNF12 (C1q and TNF related 12)
- INS (insulin)
- IRS1 (insulin receptor substrate 1)
- NR1H4 (nuclear receptor subfamily 1 group H member 4)
- SORL1 (sortilin related receptor 1)
- ZBTB7B (zinc finger and BTB domain containing 7B)

Further genes annotated to more specific terms (2):
CTSD PTPN1

Identifier: GO:0046628
Synonyms: positive regulation of insulin receptor signalling pathway; up regulation of insulin receptor signaling pathway; up-regulation of insulin receptor signaling pathway; upregulation of insulin receptor signaling pathway
Parent terms: is a positive regulation of signal transduction; is a regulation of insulin receptor signaling pathway; is a positive regulation of cellular response to insulin stimulus
Regulates: positively regulates insulin receptor signaling pathway
Child terms with annotated genes: insulin receptor recycling (3)
